Gene list: Cowpox virus CPXV110 protein (gene: CPXV110 CDS)
Species: Homo sapiens
Database: Enrichr library Virus-Host PPI P-HIPSTer 2020
Set type: human proteins that interact, or are predicted to interact, with a virus or viral protein
Resource: http://phipster.org/

Genes (27):
YWHAB TCERG1 STAT1 SRC YWHAG EGFR BRCA1 CUL3 YWHAH SFN YWHAE CREBBP STAT3 ACTN1 BAG3 YWHAZ NCOR1 ESR1 GRB2 YWHAQ APP EP300 NPM1 CDK2 CUL4B
VARS1 CUL1
